Organism: Mus musculus
Source: CellMarker 2.0
Tissue: Ventromedial hypothalamus (VMHvl)
Condition: normal

Marker genes (1):
- Opalin (oligodendrocytic myelin paranodal and inner loop protein): experiment (PMID 31626771)

Cell type: Oligodendrocyte, Ventromedial hypothalamus (VMHvl)
Cell Ontology: CL:0000128
Papers: Multimodal Analysis of Cell Types in a Hypothalamic Node Controlling Social Behavior. Cell 2019 (PMID 31626771)
